Gene list: phpt1
Organism: Homo sapiens
Source: Harmonizome dataset GeneRIF Biological Term Annotations
Set type: biological term
Association: gene-biological term associations from literature-supported statements describing functions of genes
Measurement: association by literature curation
phosphohistidine phosphatase 1. This gene encodes an enzyme that catalyzes the reversible dephosphorylation of histidine residues in proteins. It may be involved in the dephosphorylation of G-beta and ATP citrate lyase and in negatively regulating CD4 T lymphocytes by dephosphorylation and inhibition of KCa3.1 channels. Alternative splicing results in multiple transcript variants. [provided by RefSeq, Dec 2013] (NCBI Entrez Gene Database, 29085)

Genes (2):
KCNN4, PHPT1
